Organism: Homo sapiens
Source: Harmonizome dataset COSMIC Cell Line Gene CNV Profiles
Set type: cell line
Association: gene-cell line associations by copy number variation of gene across cell lines
Measurement: copy number variation by microarray

High copy number (17):
- ANKRD7 (ankyrin repeat domain 7)
- NAA38 (N-alpha-acetyltransferase 38, NatC auxiliary subunit)
- CFTR (CF transmembrane conductance regulator)
- ST7-OT3 (ST7 overlapping transcript 3)
- CTTNBP2 (cortactin binding protein 2)
- ASZ1 (ankyrin repeat, SAM and basic leucine zipper domain containing 1)
- WNT2 (Wnt family member 2)
- CAV1 (caveolin 1)
- ST7-AS2 (ST7 antisense RNA 2)
- ST7-OT4 (ST7 overlapping transcript 4)
- ST7-AS1 (ST7 antisense RNA 1)
- ST7 (suppression of tumorigenicity 7)
- MET (MET proto-oncogene, receptor tyrosine kinase)
- CAPZA2 (capping actin protein of muscle Z-line subunit alpha 2)
- CYLC1 (cylicin 1)
- RPS6KA6 (ribosomal protein S6 kinase A6)
- HDX (highly divergent homeobox)

Low copy number (3):
- DEFA4 (defensin alpha 4)
- LOC649352 (ubiquitin carboxyl-terminal hydrolase 17-like protein 2-like)
- FFAR3 (free fatty acid receptor 3)

Gene set: CS1
cell line derived from -666 (Catalogue of Somatic Mutations In Cancer)
